Organism: Homo sapiens
Source: DISEASES (Jensen lab), knowledge channel; confidence from 1 to 5

Genes annotated directly (1):
- FOXP2 (forkhead box P2): confidence 5, MedlinePlus

Further genes annotated to more specific terms (3):
GATM TWNK POLG

Term: speech disorder
A communication disorder that involves difficulty with the act of speech production.
Identifier: DOID:92
Synonyms: aprosodia; Aprosodic Speech; cluttering; dysglossia; dyslalia; rhinolalia
Parent terms: is a communication disorder
Child terms with annotated genes: AGAT deficiency (1); speech-language disorder-1 (1); articulation disorder (2)
